Organism: Mus musculus
Source: Enrichr library ESCAPE (part 2 of 2)
Set type: gene sets from embryonic stem cell studies: binding targets, perturbation responses, interactions and screen hits
Resource: http://www.maayanlab.net/ESCAPE/

Up-regulated or higher, continued:
Rhox9, Adamts17, Avpr1a, Lclat1, Ankrd63, Nt5e, Bhlhe22, Cst9, Dspp, Prl4a1, Ctf2, Hip1, Cbln1, Kctd1, 1810059H22Rik, Limch1, Baiap2l2, Trim54, I830134H01Rik, 4921513D11RIK, Cnst, Gm13032, Pnma8b, Pdhx, Uts2,
Pkd2l2, Gstm2, St6galnac2, Doc2a, Glis2, Cacng4, Rnase12, Slc25a53, AI317395, Lurap1, Rbmxl1, Sh3d19, Tafa1, Sh3tc2, Syngr3, Adipoq, B230323A14Rik, Ndrg3, Rab9b, Ntm, Erf, Svopl, Plcl2, Bex1, Pnck,
Csmd2, Tagln2, Slc35d3, Mpped1, Hs6st1, Atf3, Cdk14, Gjb3, Igf2os, Magee1, Rflnb, Aldh1l1, Dmrta2, Sipa1l2, Dapk2, Irx2, Kcnc4, Fasl, Igf2bp2, Cpeb2, Pura, Nsf, D2Ertd168e, Gnrh1, Cmpk2,
Loxhd1, Serpinb8, Cttnbp2, C77370, Cst13, Fam169b, Mylpf, Dab2, Npm3, S100a6, Ecel1, Col9a2, Rgma, 4931432P07Rik, Colec12, Susd4, Cd82, Tunar, Apba3, Alx3, Endod1, Magea9, Lrrc9, Gas7, Rsph9,
Uba2, Prpf19, 2810455O05Rik, Zmynd15, F2rl1, Atrx, Desi1, Dcbld1, Pmvk, Nfe2l2, 5033430I15Rik, Tubg2, Cdipt, AI606181, Inpp5j, Pygo1, Mylip, Sfmbt2, Reep5, Cimip2b, Crygf, Anxa7, Mfhas1, Gng8, Clic5,
Aldh3b1, Fam162b, Ncmap, Xlr4c, Dgkk, AF067063, Pvr, Flrt3, Boc, Hmx1, Zcchc2, Sh3rf2, Cpe, Slc35g2, Il24, Vdr, Cfap90, Slc28a3, Nlrp5, Usp13, Cfap126, Acp4, Ass1, Cox8c, Slco2a1,
Hsd17b7, Tcstv3, Dio3os, Vsig2, Lman1l, Sox7, Sfrp1, Trim43a, Pcdha2, Rapgef3, Morc4, Vegfa, Cdyl2, Adam23, Dlx6os2, Hc, Plxna2, Abcc5, Hspb2, Krt16, Krt42, Apobr, Ano1, Wnt3a, Prph,
Tph2

Down-regulated or lower (1681):
0610005C13Rik, 1500004F05Rik, 1600010M07Rik, 1700008O03Rik, 1700009N14Rik, 1700013H16Rik, 1700019A02Rik, 1700023G08Rik, 1700027J07Rik, 1700030C10Rik, 1700030M09Rik, 1700038P13Rik, 1700039O17Rik, 1700042O10Rik, 1700049E17Rik1, 1700063H04Rik, 1700093J21Rik, 1700097N02Rik, 1700111E14Rik, 1700121N20Rik, 1700123M08Rik, 1810007D17Rik, 1810024B03Rik, 2010205J10Rik, 2210009P08Rik,
2210039B01Rik, 2310030A07Rik, 2310043M15Rik, 2310047D07Rik, 2310047K21Rik, 2310068J16Rik, 2410080I02Rik, 2510003B16Rik, 2610300M13Rik, 2610528J11Rik, 2810002D19Rik, 2810025M15Rik, 2810049E08Rik, 2810459M11Rik, 2900041M22Rik, 3100002H09Rik, 3110006O06Rik, 3110083C13Rik, 3830403N18Rik, 4831440D22Rik, 4833414E09Rik, 4833419F23Rik, 4833420G17Rik, 4833422M21Rik, 4833447P13Rik,
4930405N21Rik, 4930412M03Rik, 4930429B21Rik, 4930433N12Rik, 4930448I18Rik, 4930449I04Rik, 4930502E09Rik, 4930515G16Rik, 4930519D14Rik, 4930521O11Rik, 4930533B18Rik, 4930544F09Rik, 4930547E08Rik, 4930550C14Rik, 4930568B11Rik, 4930599N23Rik, 4931414P19Rik, 4931430N09Rik, 4932412D23Rik, 4933408N05Rik, 4933412E12Rik, 4933433G19Rik, 4933438K21Rik, 4933440M02Rik, 4933440N22Rik,
5031410I06Rik, 5031434O11Rik, 5033404E19Rik, 5330411J11Rik, 5430421B17, 5730405O15Rik, 5730416O20RIK, 5830411K21RIK, 5830448L01Rik, 5930430L01Rik, 6030442E23Rik, 6030446J10Rik, 6330405D24Rik, 6720475J19Rik, 8430430B14Rik, 9030201C23Rik, 9130209A04Rik, 9130401L11Rik, 9230114K14Rik, 9330159F19Rik, 9430041J12Rik, 9430085M18Rik, 9430088F21Rik, 9430099N05Rik, 9530020O07Rik,
9530062K07Rik, 9530091C08Rik, 9930014A18Rik, 9930038K12RIK, A130078K24Rik, A230055J12RIK, A230083N12Rik, A230107N01Rik, A330017A19Rik, A330023F24Rik, A330035P11Rik, A430048G15Rik, A530040E14Rik, A630010A05Rik, A730089K16Rik, A730098A19Rik, A830018L16Rik, A830035A12Rik, A830049F12Rik, A830052D11Rik, A930001A20Rik, A930001C03Rik, A930006K02Rik, A930024E05Rik, AA987161,
Aadac, Aadat, Aass, Abcb11, Abcb5, Abcc4, Abcd4, Abcg1, Abhd2, Abi3, Abi3bp, Abl2, ABP1, Acad11, Acad12, Accsl, Ackr4, Acot1, Acot2, Acot3, Acsl5, Acss1, Actg-ps1, Actn3, Adam29,
Adamts14, Adamtsl1, Adap1, Adgrb3, Adgre5, Adgrl1, Adgrl3, Adh4, Adh7, Adhfe1, Adrb3, Afdn, Aff3, Afg1l, Ago1, Agtr1a, Ahr, AI504432, AI661453, Aim2, Ak7, Akap14, Akap19, Akap8l, Akr1b7,
Akr1c6, Akr1cl, Aldh6a1, Aldh7a1, Aldh8a1, Alox15, Alox5, Alpk3, Amer1, Angpt2, Ank2, Ankrd13b, Ankrd34a, Ankrd6, Anp32-ps, Anxa10, Anxa9, Aoah, Aox3, Ap1m2, Ap1s3, Apbb1ip, Apln, Aplp1, Apobec1,
Apobec3, Apol7e, Apol9a, Aqp9, Arfgef3, Arhgap22, Arhgap27, Arhgef2, Arhgef3, Arid2, Arid4b, Arl4a, Arl4c, Armcx1, Armcx3, Armcx4, Armcx6, Armh3, Arpp21, Arrdc1, Arrdc3, Arxes2, Asap3, Asb4, Atoh7,
Atp10a, Atp12a, Atp13a4, Atp1a4, Atp6v0a4, Atxn7l1, AU018797, AV226208, AW146154, Awat2, AY358078, B130006D01Rik, B130020M22RIK, B130033B12Rik, B230208H11Rik, B230311B06Rik, B3gnt3, B4galnt3, B830012L14Rik, B930042K01Rik, Bag6, Bahcc1, Basp1, Bbc3, Bbx,
BC018242, BC020535, BC028528, BC030343, BC032203, BC033916, BC034902, BC039771, BC040756, BC043934, BC048609, BC049762, BC061253, BC066135, Bche, Bcl11a, Bcl2a1c, Bcl7a, Bcl9, Bend5, Bhlha15, Bhlhe23, Bik, Blnk, Bmal2,
Bmf, Bmpr1b, Bnc2, Bnip3, Bnipl, Brme1, Brsk2, Bst1, Btg2, Btla, Btnl9, C130063K03Rik, C1qtnf9, C230029D21RIK, C230035I16Rik, C230040D14, C330004P14Rik, C330020E22Rik, C330022C24Rik, C330026H20Rik, C330026N13Rik, C430039J16Rik, C530005A16Rik, C730034F03Rik, C77681,
C87129, C87161, C87499, Ca10, Ca14, Ca3, Ca4, Cabp4, Cabs1, Cachd1, Cacna1c, Cacna2d1, Cacnb2, Calcrl, Calm4, Calml3, Capn2, Capn5, Caprin2, Cpb1, Casp1, Casp3, Casp4, Casq1, Casq2,
Cass4, Cav1, Cav2, Cbln2, Cbx2, Ccdc136, Ccdc148, Ccdc15, Ccdc160, Ccdc186, Ccdc191, Ccdc28a, Ccdc92b, Ccer2, Ccl9, Ccn2, Ccno, Cd207, Cd209b, Cd24a, Cd80, Cd86, Cdc42ep1, Cdc42se1, Cdcp1,
Cdh10, Cdh19, Cdh9, Cdhr2, Cdkl1, Cdkl4, Cds1, Cdyl, Ceacam13, Ceacam18, Ceacam2, Cebpd, Celrr, Celsr3, Cep83os, Ces1g, Cfap251, Cfap276, Cfap300, Cfap410, Cfap43, Cfap65, Cfap77, Cfc1, Cftr,
Chadl, Chchd10, Chd7, Chd9, Chka, Chmp1b2, Chrd, Chrm3, Chrnb2, Chst10, Ciita, Clca1, Clca4a, Clcn3, Cldn1, Cldn34b4, Cldn34c1, Cldn6, Cldn9, Clec2d, Clhc1, Clip4, Clmb, Clps, Cltb,
Clvs2, Cnga3, Cnksr3, Cnn1, Cnpy1, Cntfr, Cntn5, Cntn6, Cobl, Coch, Col5a2, Cops3, Coxfa4l2, Cplane1, Cplx1, Cplx4, Cpne9, Cpz, Crct1, Creb1, Crebrf, Creg2, Crhr2, Crip3, Cripto,
Crisp1, Crispld1, Crlf1, Crmp1, Crocc2, Crxos, Cryba1, Csrnp1, Cstad, Ctsf, Ctsw, Ctxn3, Ctxnd2, Cubn, Cxcl1, Cxcl12, Cxcl17, Cyb5r2, Cylc1, Cyp11a1, Cyp2a4, Cyp2b23, Cyp2b9, Cyp2c40, Cyp2c54,
Cyp2j11, Cyp2j13, Cyp2j6, Cyp2j9, Cyp39a1, Cyp3a13, Cyp4a12b, Cyp4x1, Cyria, Cysltr1, Cytl1, Cyyr1, D130076A03Rik, D13Ertd42e, D2Ertd554e, D5Ertd605e, D630023F18Rik, D730003K21Rik, D8Ertd294e, D930048N14Rik, Dab1, Dapp1, Dclk1, Dcn, Dcun1d1,
Ddc, Ddias, Ddr1, Defa5, Defb30, Defb42, Dennd1b, Dep1, Derl3, Dgka, Dglucy, Dhdh, Diaph1, Dido1, Dipk1c, Disp3, Dlc1, Dleu7, Dlgap1, Dll1, Dll4, Dmd, Dmrta1, Dnah17, Dnah7a,
Dnah8, Dnai1, Dnai7, Dnajb5, Dnajc28, Dnajc6, Dnhd1, Dnmt3a, Dop1b, Dpp6, Dppa5a, Dpys, Drc3, Dsg1a, Dtna, Dtx3l, Duoxa1, Dusp2, Dusp5, E030013I19Rik, E030030I06Rik, E130102H24Rik, E130116L18Rik, E330016L19Rik, Ebf1,
Echdc1, Eda2r, Eddm13, Edn2, Eef2k, Eeig1, Efcab10, Efnb2, Efs, EG639418, EG665871, EG666591, Egr1, Egr2, Egr4, Ei24, Eif1a, Eif1ad15, Eif4e1b, Elavl3, En2, Enah, Enho, Enkur, Enpp3,
Entpd5, Epas1, Hlf, Epb41l4a, Epb41l5, Epdr1, Epha1, Ephx2, Eppk1, Eps8, Epo, Erap1, Ereg, Esrp1, Esrp2, Esrrg, Etfbkmt, Etnk2, Etv6, Eva1c, Exd1, Ext1, Ezh1, F10, F2r, F420015M19Rik,
F730043M19Rik, F8, F830001A07Rik, Fabp7, Fam110b, Fam110d, Fam162a, Fam169a, Fam185a, Fam3c, Fam50b, Fank1, Fat1, Fblim1, Fbln1, Fbln7, Fbp1, Fbxl16, Fbxl20, Fbxo11, Fbxo32, Fbxw19, Fcer2a, Fcgr2b, Fgf10,
Fgf14, Fgf15, Fgf18, Fgf20, Fgf4, Fgf5, Fgf8, Fgg, Fgl2, Fgr, Fhl4, Figla, Fign, Firre, Fitm2, Fmnl2, Fn1, Fnd3c2, Fndc3c1, Foxd3, Foxn3, Foxn4, Foxp1, Foxp4, Foxr2,
Frmd3, Frmd4a, Frs3os, Fstl5, Fthl17a, Fut9, Fzd3, Fzd7, G2e3, G6B, G6pd2, Gabra3, Gabrb3, Gabrr1, Gadd45a, Gadd45g, Azin2, Galnt7, Galnt9, Galr2, Gas2l2, Gask1b, Gatm, Gbp2, Gbp2b,
Gbp3, Gbp6, Gbp8, Gdap1l1, Gdap9, Gdpd2, Gfod1, Ghr, Gimap9, Gipc1, Gjb1, Gjd2, Glb1l3, Gli1, Glod5, Glra2, Gls, Gm10283, Gm11346, Gm12070, Gm12866, Gm14403, Gm16421, GM1643, Gm16489,
GM1867, Gm20558, Gm20559, Gm266, GM3120, Gm38414, Gm4856, Gm4924, Gm5086, Gm5091, Gm5115, Gm5329, Gm5468, Gm6521, Gm6658, GM6920, Gm7932, Gm805, Gm867, Gm9796, Gml2, Gne, Gngt2, Golgb1, Golm2,
Gpm6a, Gpm6b, Gpr160, Gpr55, Gprasp2, Gprin1, Gpx2-ps1, Gramd1c, Gramd2b, Grem2, Grhl2, Grin2d, Grm5, Grm6, Gsap, Gsdma2, Gse1, Gstt2, Gstt4, Gtf2a1l, Ngb, Gtsf1, Guca2b, H2-M2, H2-M3,
H2bc22, H3c13, H60a, Hal, Hand1, Hapstr2, Has2, Has3, Haus2, Havcr1, Hck, Hdhd5, Hdx, Hebp2, Hecw1, Heg1, Hes5, Hes6, Higd1c, Hipk1, Hipk4, Hivep2, Hlcs, Hltf, Hmga1b,
Hmgcll1, Homez, Hopx, Hormad1, Hormad2, Hoxb1, Hoxb2, Hoxb4, Hoxb5, Hoxb7, Hoxc11, Hoxc13, Hoxc6, Hoxc8, Hoxc9, Hoxd11, Hps3, Hpse, Hrc, Hrh3, Hrtfm1, Hs6st2, Hsd17b14, Hspb8, Htr1b,
Htr1d, Htr3a, Hunk, Hus1b, Id1, Id2, Ier5l, Ifi211, Ifi47, Ifit1, Ifld5, Ifna13, Igdcc4, Igf2bp1, Igf2bp3, Ighv6-7, Igkc, Igkv4-57, Igkv4-57-1, Igkv4-63, Igkv4-69, Igkv4-77, Igkv4-90, Iglv1, Igsf10,
Igsf9, Il10, Il13ra1, Il15ra, Il17re, Il1rl2, Il25, Il31, Immp2l, Inava, Inca1, Inha, Ino80, Inpp4b, Insm1, Insr, Iqgap1, Irak3, Irf1, Irf2bp2, Irf8, Irgm1, Irs4, Isg15, Itga8,
Itgb8, Itih5, Itm2a, Izumo2, Jade2, Jag1, Jakmip1, Jarid2, Jph1, Jph4, Kat2b, Kat6a, Kcna1, Kcne3, Kcnh1, Kcnh5, Kcnh6, Kcnh8, Kcnj15, Kcnj3, Kcnj9, Kcnk5, Kcnq1ot1, Kcnrg, Kcns2,
Kcnt2, Kctd12b, Kctd3, Kdm2b, Kdm4a, Kdm4c, Kdm5a, Kdm5b, Kdm7a, Kif21a, Kif5a, Kirrel2, Kis2, Kiz, Klf15, Klf2, Klhl7, Klhl9, Klk1b1, Klk1b24, Klk1b26, Klk1b3, Klk1b5, Klk1b7-ps, Kndc1,
Kng2, Krabd5, Kras, Krt12, Krt79, Krt88, L1td1, L2hgdh, Lad1, Lama3, Lama5, Lamtor2, Larp4b, Las1l, Lcorl, Lctl, Ldb3, Ldlrad4, Lef1, Lekr1, Letm2, Lfng, Lifr, Lim2, Lima1,
Lin28b, Liph, Lmcd1, Lnx2, LOC100040223, LOC432562, LOC432961, LOC545174, LOC56304, LOC632882, LOC665276, LOC676870, LOC73899, Loxl2, Lpar4, Lpcat2b, Lpo, Lratd1, Lratd2, Lrch2, Lrrn4, Lrfn3, Lrguk, Lrp2, Lrrc2,
Lrrc27, Lrrc3, Lrrc31, Lrrc51, Lrrc61, Lrriq1, Lrriq4, Lrrk2, Lrrn2, Lt1, Ltb4r1, Lxn, Ly6g6c, Lyplal1, Lyzl4, Fez1, Lzts2, Macc1, Macf1, Mageb11, Mal2, Malat1, Malt1, Maml2, Manba,
Map1b, Map3k8, Gckr, Map7d3, Mapk11, Mapk12, Mapk4, Mapre3, Marveld2, Masp1, Mast4, Mb, Mbtd1, Mcam, Mcf2, Mdc1, Mdh1b, Med28, Mef2c, Meg3, Mei4, Meiob, Meioc, Meis1, Meis2,
Meox1, Meox2, Mettl24, Mex3a, Mfap3l, Mfap5, Mfsd12, Mgat4e, Mgst1, Miat, Mideas, Mir205hg, Mir503hg, Mir670hg, Mirg, Mirt1, Mkrn1, Mkrn1-ps1, Mkx, Mlkl, Mmp11, Mmp25, Morc2b, Mpdz, Mroh4,
Mrtfa, Ms4a10, Ms4a14, Ms4a7, Msantd3, Mtcl3, Mthfd2l, Mturn, Mtus1, Mup20, Mup4, Mup8, Mybphl, Mycbpap, Mycn, Myef2, Myl3, Myo10, Nmi, Myo1f, Myo6, Myrf, Mysm1, N4bp2l1, Naip3,
Nalcn, Nanos3, Napsa, Nav1, Nav2, Nefm, Nek6, Nes, Neu2, Neurod1, Neurod5, Neurog3, Nfu1, Ngp, Nhs, Nhsl1, Niban2, Nkain2, Nkx6-2, Nkx6-3, Nlrp14, Nlrp4f, Nlrp9b, Nms, Nnt,
Nodal, Arc, Notch3, Notum, Nox4, Nphs1, Nr1d1, Nr1d2, Nr2c1, Nr5a2, Nrsn1, Nrxn1, Nsmaf, Ntn1, Ntng1, Ntrk2, Nts, Nucleolin, Nudt12, Nup42, Nutf2, Nxf3, Nxt2, Oas1a, Oas1e,
Oas1g, Ocln, Onecut1, Onecut2, Ooep, Oprk1, Optn, Or10ab4, Or10d4b, Or12d2, Or14a258, Or14a260, Or1i2, Or1n1b, Or1n2, Or2ag2b, Or2t45, Or2y13, Or2y1g, Or2y7, Or4c10b, Or51aa5, Or51f1d, Or52r1c, Or5b124,
Or5p76, Or6b1, Or6b13, Or6c76b, Or6n2, Or8b3, Or8b35, Or8d4, Or8g34, Or8k35, Or9a2, Orc5, Osm, Otop1, Otx2, Ovol2, P2ry2, Pabpc6, Palb2, Palld, Pamr1, Papolb, Paqr8, Pard6g, Parp12,
Parp14, Parvb, Patl2, Pbx1, Pcca, Pcdh1, Pcdh17, Pcdh18, Pcdha3, Pcdha8, Pcdhb12, Pcdhb21, Pcdhgb6, Pcsk9, Pcyt1b, Pdcd4, Pde1b, Pde2a, Pde4b, Pdk1, Pdk4, Pdyn, Pdzd2, Pdzd4, Pdzk1,
Pdzk1ip1, Pdzph1, Penk, Perp, Pfn4, Pgap1, Pgbd1, Phc1, Phf21a, Phlda3, Pigg, Pipox, Piwil4, Pkia, Pak1, Pknox2, Pla1a, Pla2g2e, Pla2g5, Plaat3, Plag1, Platr7, Platr9, Plce1, Plcg2,
Plcxd1, Plek, Plekha4, Plekhg6, Plekhh1, Plekhm1, Pllp, Pls3, Plxdc2, Pm20d2, Pmm1, Pnlip, Pnpla3, Pnpla5, Pnpla7, Podxl, Poglut3, Pon2, Pou3f1, Pou3f3, Pou4f1, Ppbp, Ppfia2, Ppp1r1a, Ppp4r4,
Pramel13, Prdm1, Prdm11, Prdm12, Prdm5, Prdx5, Prdx6b, Prima1, Prkcb, Prlr, Prmt8, Prob1, Proc, Prok2, Prom2, Prox1, Prps2, Prr15l, Prr19, Prr5l, Prrg1, Prrg4, Prss22, Prss32, Prss42,
Prss50, Prss8, Psg16, Psma8, Psmb10, Psmb8, Psmb9, Psme2, Ptbp2, Ptch1, Ptchd4, Pten, Ptger4, Ptk2b, Ptk7, Ptpn18, Ptpn5, Ptprj, Ptprk, Pus3, Pvt1, Pwwp2b, Pwwp3b, Pycard, Pzp2,
Qser1, Qtgal, R74862, Rab15, Rab19, Rab34, Rabgap1l, Radx, Raet1a, Raet1b, Ralgapa2, Ralyl, Ramp2, Rap2b, Rapgef4, Rara, Rarres1, Rasgrf2, Rasl10b, Rassf2, Rassf6, Rassf9, Rbpms2, Dsc1, Rcbtb1,
Rd3, Rdh8, Rerg, Resf1, Resp18, Rex2, Rexo2, Rfx4, Rfx6, Rgs1, Rgs17, Rgs2, Rgs20, Rgs7bp, Rhbdf1, Rhbdl2, Rhbdl3, Rhox10, Rhox4g, Rhox8, Rian, Rims2, Rims4, Rin2, Ripply1,
Rln1, Rmnd5b, Rnase2b, Rnf125, Rnf138, Zfp36, Rnf180, Rnf212, Rnf213, Rnf217, Rnf32, RP23-64F17.3, Rps23rg1, Rps6ka5, Rptn, Rragb, Rsph14, Rsph4a, Rtl1, Rtn4, Rtn4ip1, Rtp4, Runx1t1, Rxrg, Ryr3,
Saa2, Sack1b, Sack1g, Sall2, Sall3, Sall4, Samd12, Satb1, Scai, Scg3, Scg5, Scgb1c1, Scgb3a1, Schip1, Scin, Scn3a, Scn3b, Scube2, Sdr42e1, Selenop, Sema3c, Sema5b, Senp8, Serinc5, Serpina3f,
Serpinb1a, Serpinb1b, Serpinb9, Serpinb9e, Serpinb9g, Sesn2, Sesn3, Sestd1, Setbp1, Setx, Sfrp2, Sfrp4, Sp5, Sftpd, Sgo2b, Sh2b3, Sh2d1a, Sh3gl2, Shf, SI, Sinhcaf, Sis, Skil, Slc12a8, Slc13a4,
Slc15a1, Slc17a6, Slc18a1, Slc22a17, Slc23a2, Slc25a27, Slc25a42, Slc27a2, Slc28a1, Slc29a3, Slc2a1, Slc31a2, Slc35f1, Nat2, Slc38a3, Slc39a14, Slc39a8, Slc44a2, Slc47a1, Slc5a11, Slc5a5, Slc6a13, Slc6a14, Slc6a15, Slc6a7,
Slc7a3, Slc9a7, Slf1, Slfn10, Slit3, Slitrk3, Slitrk4, Smarcd3, Smim24, Smim30, Smim5, Smpd3, Snca, Sned1, Snhg14, Snord3a, Sntb2, Snx29, Soat1, Socs4, Sofu1, Sorbs2os, Xdh, Sox11, Sox2ot,
Sox3, Sox4, Sp4, Sp8, Spaca1, Spaca6, Spata13, Spin2c, Spink1, Spink5, Spire1, Spmip4, Spon1, Spta1, Sptb, Srbd1, Srgap2, Srgap3, Srrm4os, Ssbp2, Ssxb2, St8sia3, Stag2, Stat4, Stbd1,
Steap3, Stk32b, Stmn1, Stmp1, Stx3, Styxl2, Sulf1, Sult1c2, Sult6b1, Svil, Sycp2, Syk, Syndig1l, Syne1, Synj2, Synm, Syt10, Syt4, Syt6, Sytl3, T, Tac2, Tac4, Taf13, Tagln3,
Tal1, Tanc1, Tap1, Tap2, Tapbp, Tapbpl, Tbc1d9, Tbx22, Tcea3, Tcerg1l, Tcf3, Tchh, Tcl1b4, Tcp11l2, Tcp11x2, TCRA-V8, Tead3, Tef, Tek, Tesk2, Tex16, Tex21, Tfap2d, Tfdp2, Tfe3,
Tff3, Tgtp1, Thap6, Thnsl1, Thsd7a, Tic1, Ticam2, Timp4, Tlx1, Tmc3, Tmc5, Tmc6, Tmco4, Tmem100, Tmem106a, Tmem125, Tmem135, Tmem145, Tmem213, Tmem220, Tmem40, Tmem54, Tmem82, Tmlhe, Tmprss5,
Tmt1a, Tnc, Tnfrsf1b, Tnfsf11, Tnfsf13os, Tnfsf15, Tom1l1, Tomm20l, Tor3a, Tpd52l1, Tph1, Tpo, Traf3ip2os1, Trav13-5, Trav3-3, Trav7-4, Trav7d-6, Trerf1, Trh, Trim12c, Trim13, Trim21, Trim30a, Trim36, Trim61,
Trim67, Trim72, Trmt9b, Trp53bp1, Trp63, Trp73, Trps1, Tsacc, Tspan8, Tstd1, Tsx, Ttc23, Ttll9, Ttn, Ttpa, Ttyh1, Tuba4a, Tulp4, Twf2, Txlnb, Tyro3, Uba1y, Ubap1l, Ube2g1, Ulbp3,
Unc13a, Unc45b, Unc5cl, Upf2, Upk2, Usf3, Usp28, Usp44, Usp9y, Utrn, Vcan, Vegfc, Vgll3, Vmn1r174, Vmn1r199, Vmn1r212, Vmn1r23, Vmn2r-ps105, Vpreb3, Vrtn, Vwa2, Vwa3b, Vwa5a, Vwa7, Vwf,
Wdr47, Wfdc15a, Wipf3, Wnt2b, Wnt5a, Wnt8a, Wscd1, Wt1, X99384, Xaf1, Xbp1, Xkr7, Xlr5a, Ypel1, Ypel3, Zbtb2, Zbtb20, Zbtb26, Zbtb34, Zbtb38, Zcchc3, Zcwpw1, Zeb2, Zfhx2, Zfp105,
Zfp119a, Zfp184, Zfp266, Zfp273, Zfp280c, Zfp322a, Zfp365, Zfp40, Zfp422, Zfp428, Zfp445, Zfp459, Zfp467, Zfp521, Zfp53, Zfp54, Zfp606, Zfp608, Zfp618, Zfp62, Zfp629, Zfp65, Zfp652, Zfp677, Zfp691,
Zfp696, Zfp708, Zfp72, Zfp729a, Zfp740, Zfp759, Zfp786, Zfp799, Zfp819, Zfp839, Zfp866, Zfp874a, Zfp874b, Zfp9, Zfp937, Zfp946, Zfp953, Zfp979, Zfp985, Zfpm2, Zhx1, Zic1, Zim2, Zkscan4, Zkscan8,
Zmat3, Znf41-ps, Zpbp, Zscan10, Zswim6

Set: DLX3-19796622
Study: PMID:19796622
